Organism: Gallus gallus
Source: miEAA, miRBase Seed family mature

microRNAs (1):
- gga-miR-12210-3p

microRNA set: AAGAUAG
